RAP2.9 (AT4G06746)
Arabidopsis thaliana, AGRIS AtRegNet

DAP-seq targets, PMID 27203113 (2102):
scpl18, AT3G22540, NDL2, APRR4, AT1G67760, AT4G27720, RCI2B, GL3, FLA8, BAS, RKP, AT3G09750, AT2G21040, AT3G10986, AT2G23100, CLE12, EB1B, CYP82G1, AT1G29530, MRPL11, ATL5, AT5G24340, JMJD5, AT5G46870, AT5G05790,
AT3G11180, AT1G01540, AT3G03726, AT1G04930, AT1G31790, AT2G33780, AT1G70270, AT1G01225, AT5G44040, AT1G04680, AT4G16980, NodGS, CEV1, CLE43, AT2G01970, AT4G32800, GDU4, AT2G07711, CRF6, 5PTASE11, AT3G13510, AT3G46350, DFB, AT1G56100, AT2G18010,
AT1G40470, AT2G23690, AT2G26690, AT1G33610, AT1G58643, AT2G19790, AT3G05470, AT2G43480, AT3G54802, AGP9, AT3G59230, AT1G32570, AT3G43863, AT2G43720, emb1129, CESA5, GH9C2, AT5G01890, HB25, AT4G03823, SUVR2, HCS1, AT5G67385, RHA1, AT1G50450,
AT2G40200, AT1G31090, AT2G35760, STN8, MKK9, AT2G15320, AT3G05560, AT1G05310, AT5G19890, AT5G11770, AT2G29300, HVA22C, sks10, AT5G08390, AT5G14280, AT3G57420, TOR, PWP2, AT4G07825, AT5G43240, AT1G47470, DGK5, AT3G02750, NRAMP2, AT3G48550,
TRY, TSK, AT4G13110, AT5G55896, MEF18, DGR2, AT5G28295, AT5G03795, MOL1, OBP1, ALN, AT5G24230, AT2G17695, TPS03, BLI, AT3G28580, PRL1, AT4G32390, ERD3, AT5G17460, MIR172b, CHLM, AT5G14540, AT3G45965, ATRER1C1,
CSLC04, CLC-D, TPS12, AT3G55920, NHL1, MP, AT2G03565, AT1G30700, FRS2, AT5G18460, OFP12, PLC1, AT5G15010, ARK2, KEA4, emb1427, AT5G06590, AT3G27410, LRX1, AT2G12950, AT4G38405, AT3G07250, AT2G27935, AT5G25100, AT1G78560,
AT5G23955, AT2G36090, AT2G24300, AT1G80060, WDR5a, AT5G22760, AT5G65300, ROXY1, AT2G13440, CPSF73-II, AT1G76020, AT4G25170, AT5G59170, RPA2, AT1G18290, SK4, MUR3, MAPKKK18, AT3G09505, MCM6, AT5G03980, AT2G35345, ATG8H, AT4G09587, AT1G22480,
AT5G38650, AT3G55485, AT5G58020, AT4G04190, AT5G14230, AT4G39760, AT1G80960, AtHB23, AT3G07830, ZFN3, AT1G08050, RAD23A, AT5G13780, OPT8, FEZ, HMG1, NVL, AT2G04790, AT2G25760, BAG1, AT5G12100, TPS10, AT4G07965, AT3G28830, PTAC13,
CYP71B22, GC1, AT2G21230, IRX15-L, AT5G51800, AT3G44798, AT1G31720, LHB1B2, AT1G33170, AT1G03830, AT3G58795, MAPKKK20, AT3G54510, AT1G21670, RABA1e, AT3G22050, AT5G01170, RKF3, AT3G45256, AT5G42860, AT2G43490, DCL4, LHT1, AT1G32630, AT2G41945,
AT2G17043, AT5G67010, AT4G31880, MIND, CSP41A, AT5G66840, AT1G03935, AT1G54200, AT4G08033, AT5G64735, AT1G28650, AT2G19980, PXY, AT5G12940, AT2G40990, AT5G01595, AT3G11770, AT1G70990, emb2734, AT5G05820, RHA3B, AT1G01810, CYP706A4, AT5G51590, XIC,
BBX14, AT2G19410, AT5G16210, AT1G53625, CSLC5, AVP1, HDA9, AT1G60240, ATP-PRT2, FTSZ1-1, AT4G02660, GPAT4, AT3G24600, FBW2, AT1G17230, AT2G48090, AT3G20966, AT5G04170, AT4G27020, IBR3, GRP2, AT4G01535, AT4G18670, CIP8, AT2G15440,
HSFA3, AT2G01100, AT4G20200, AT3G51238, CYP72C1, UNE7, PDF1.5, AT1G30870, AT5G14860, AT1G19960, SWP, AT2G06140, AT1G77260, AT4G36268, GAD3, AT1G60230, AT2G39360, PUB45, TTL1, AT1G71520, AT3G03270, AT1G40091, AT1G26370, PRA1.B2, AT4G01270,
HEC3, MSR1, UGT71C4, YKT61, AT3G18360, AT2G06930, CPSF30, AT1G55760, AT5G12050, AT5G60966, AT3G51230, AT4G13840, AT1G66235, UGT71C2, AT3G62590, ATGSTF13, ADK1, AT3G13672, AT2G18670, AT5G16130, XTH32, AT3G23450, AT4G39580, AT5G18600, PTB1,
DEAR2, MLO3, AT2G35945, ARP6, AT1G68270, AT1G66910, CRCK1, PAL1, AT2G13975, AUX1, AT5G62560, AT5G19810, AT3G49230, AT1G76870, AT4G23420, ABR1, AT5G31804, AT5G06260, CYCP4;3, AT5G11570, AT1G02391, AT5G16550, AT2G01790, STP1, AT3G14820,
AFO, AT5G14090, AT1G07280, HAC5, AT4G27840, AT4G13615, AT4G34180, CSLB04, GYRA, AT2G33690, AT1G62050, AT3G58640, PUT2, AT1G18360, AT1G62010, AT2G04900, IDD1, MDHAR, AT3G10760, SAHH2, AT3G15548, AT3G50210, CIPK19, AT3G19070, ALDH2B7,
AT4G13990, AT1G73810, AT4G38810, GH9A1, AT5G46900, AT2G32200, AT5G63087, RLK4, AT4G37690, AT3G27809, ENT4, AT4G12410, AT5G49280, AT1G51610, AT2G07716, AT2G34190, AT1G35700, AT1G24530, AT5G15120, AT2G09800, WRKY3, AT3G01327, SUC2, AT2G28120, AT3G19430,
DSEL, BMY3, IPMI2, VPS46.2, AT1G78040, AT5G14370, AT1G20970, AT3G02250, CDKD1;3, AT5G46600, AT4G19410, WRKY8, AT4G00467, AT5G42210, RR20, AT2G25697, AT4G36945, AT5G43870, AT1G11850, AT2G46300, YUC3, AT2G46630, AT1G29760, AT5G49180, AT1G03520,
KLCR3, SHN2, AT3G48240, GAUT1, CRR21, AT3G02640, DIM1A, SHM1, PRP39, AT1G04800, AT2G14255, CYP96A5, ZIP8, AT2G22900, EULS3, AT4G29400, HTB2, AT1G54500, AHL20, GPAT2, GolS3, AT4G00872, HB34, PME61, SNRK2.5,
AT2G42550, BGLU33, AHP5, WRKY48, AGP18, MEE31, AT3G60410, AT3G17130, PUB18, AT5G55270, AT5G60990, AT5G19090, AT5G65660, AT3G13900, AT3G20820, ECT5, HPT1, AT5G65470, AT5G14130, GATA5, AT5G27690, TIP2, CLF, AT4G08895, AT5G59210,
HAM2, AT2G32710, AXS2, AT1G27420, AT1G04470, AT4G10270, AT3G12970, ckl4, AT3G15250, AT5G19630, AT4G35320, AT5G05570, ERS2, ATCTH, GSL05, AT3G24200, LRX3, MYB29, ATMS1, AT1G26850, AT5G49790, ANK1, AT4G14300, ETP1, TPR12,
AT1G68470, AT4G35720, AT5G01790, MORF1, GRP23, AT5G43410, GASA2, HXK3, DIC3, AT5G11460, AT1G06750, AT2G37310, UBP19, RAPTOR2, AT3G54450, AT4G28990, TBL27, AT2G14605, RLP15, IDL2, AT5G28930, AT1G16690, AT5G37160, AT1G20680, PAO1,
AT3G22160, AT2G16750, AT1G16630, RFC2, AT5G37170, AT3G44630, AT3G07480, BRIZ1, AT1G43886, RSH4, BSK7, OFP7, BPM2, AT2G24650, AT3G01430, CSI1, AT3G19690, AT2G22590, AT5G65530, STP12, AT4G12650, FRS9, COL4, AT4G39838, AT2G01680,
TBL23, AT3G21330, AT2G41610, YUC7, AT2G44060, CYCD4;2, AT5G37440, AT2G01023, AT2G39795, VSR4, AT5G15340, PYR1, NF-YB3, AT3G60800, AT1G32290, TBL2, LEA, AT3G27025, AT1G53530, CIPK4, RAB18, PARVUS, AT4G22580, XLG2, AT1G16080,
MYB3R-5, HAT14, RL6, PLAT3, AT5G63410, AT2G13300, AT1G51980, EXL7, AT1G45140, AT3G42386, AT1G77830, PGSIP3, PCS1, AT2G04090, AT5G67340, CAM4, AT3G13560, AT5G60680, TET9, chx28, CYP91A2, AT2G16990, AT1G04430, PAP25, AT3G63095,
AT5G37790, YUC6, ACO2, AT1G34110, AT5G09620, SBT3.3, LPAT2, AT1G80580, AT5G04885, RALFL24, AT4G34415, ATBETAFRUCT4, ABCB22, BBX13, AT5G64100, AT3G21900, AT4G23090, AT3G41979, MYB97, AT5G40830, AT2G32520, MSR2, AT2G10602, TRM25, AT5G26630,
UMAMIT4, HIP1, ABCB1, AT1G01990, AT5G08580, PPC3, NRT1.1, AT3G47836, AT3G20980, MIR825, AT2G28810, HVA22D, AT1G12990, AT3G01400, EBF2, CUC3, LYK3, AT3G21781, AT5G39410, AT4G11400, TLP5, AT1G22910, AT1G09176, HPR3, AT2G25830,
AT1G58460, AT1G16520, CHX4, AT2G11462, ABCA5, NHD1, AT3G07320, AT2G05590, APG1, CYP702A8, NSF, AT2G16710, AT2G15880, AT1G14590, AT4G33230, PAP22, PAPS3, AT4G10390, PIN4, AT4G24160, AT2G17064, ROPGEF1, YUC4, AT2G27130, BUBR1,
LOX5, AT2G13660, AT2G42320, AT1G72880, AT5G61290, BGAL3, GCR1, AT1G17270, pPLAIIIbeta, AT1G22230, TIM44-2, AT1G53163, AT5G22080, ATHM2, PPDK, AT1G68500, AT4G15810, XK-2, ROH1, AT1G35220, AT4G28405, AT5G01980, EDA31, AT4G29640, GH3.1,
AT3G18880, AT3G31314, RABA5b, CYCP3;2, AT5G53260, AT4G21213, AT1G26240, MIR166a, PRP2, AT4G13120, AT1G14780, AT1G77680, KNAT4, AT5G45920, AT1G27020, AT1G57610, AT4G17975, GATA19, MAPKKK15, AT5G35370, LTI78, AT4G34480, CLT3, RHA2B, AT2G27660,
SVP, FH6, IQD23, LBD11, AT1G62690, AVA-P2, XXT5, EGL3, AT1G54890, AT4G32330, AT5G28280, AT1G25320, AGL90, AT5G47060, AT3G33055, AT1G31240, AT3G26950, AT2G41178, Sadhu4-2, AT3G01572, NRT2.5, PA200, EMP1, AT1G30730, AT5G15640,
AT3G25990, AT4G36610, ABCI21, GLC, AT3G19500, AT1G19310, AT5G37480, AT5G11940, BLH4, AT4G21740, AT4G10130, MYB73, ENODL17, AT1G27710, AT4G35380, GCT, RTNLB3, AT4G24780, AT1G28600, KEG, PIN3, WOX13, SCO3, AT5G40310, AT5G34930,
PAKRP1, AT3G53600, AT5G46260, AT5G63820, VHA-A1, CLC-E, MAN5, AT1G10040, CYP81D11, UBP12, PYL6, AT4G36010, MGL, AT1G07650, WIP3, AT5G18370, AT1G21790, AT3G47875, AT4G36105, AT1G75770, MAP70-1, AT1G77200, AFH1, AT4G08555, PEN2,
AT5G57570, AT5G42955, INVH, NADP-ME4, AT2G29970, OPR2, PHOT2, IBR5, PDLP6, BEE2, AT1G20270, UGT75B1, NHL3, AT2G40130, AT1G35690, AT3G03440, ASP2, FBS1, GID1A, AT2G19650, MYBR1, AT5G56880, AT5G46874, MURE, AT3G24065,
AT1G56670, PHS1, ChlAKR, PERK8, AT4G17840, BEH1, AT3G60980, AT1G02870, AT1G26916, GCN2, AT5G04210, CSLD6, AT1G23030, AT1G11930, AT2G24530, LRL1, AT5G02870, SMT2, GLR1.1, KT2, AT5G41450, AT1G30090, AT5G04460, AT5G05090, ALMT9,
HDA6, AS2, AT4G23030, AT3G48980, AtIPCS3, AT5G11090, AT3G50390, AT1G02180, AT3G29240, AT1G35465, AT4G11570, ADS2, AT5G45220, NPL41, MCT2, AT3G18950, AT3G06590, PLP9, AT3G30460, CYP72A7, MYB56, SUT4, AT2G27580, AT3G14800, AUR1,
ERF7, CYCJ18, PBC2, SS3, BBX26, AT1G19230, AT3G17920, OCT5, SR1, AT5G42825, AT2G38000, AT1G26880, CIB5, MYB32, AT2G25130, AT5G24318, AT3G13760, AT1G68568, AT2G42990, AT1G06760, CESA6, SRF8, PRA1.G1, SLAH1, AT2G04510,
CAT6, AT1G04660, EMB2730, AT5G11990, TSD2, AT4G31115, AT1G71828, AT1G20132, AT4G39600, AT1G25570, AT2G28130, AT4G22020, SUN1, AT3G13175, AT1G17390, GPX2, MMZ3, AT4G30250, IMPA-7, AT1G34040, RACK1C_AT, HLS1, AT1G02305, NTMC2T5.1, AT2G33220,
AT3G26930, NAGK, AT2G40120, PYL2, AT5G61990, PUB23, LSP1, VFB3, AT2G47610, AT5G31821, CLE14, AT5G41810, CYP71A16, AT3G06880, XTH6, IAMT1, AT2G36970, AT5G10340, CAT2, AT5G40800, MLP423, DI21, CIA2, AT1G61270, AT3G03890,
AT1G65385, MRLK, AT1G08270, IRT2, AT2G40600, AT5G48550, AT1G09920, SUT2, SLK1, AT1G33600, LACS3, AT2G41231, FBH3, AT4G08450, AT2G34910, ATB' GAMMA, AT3G20390, CNGC18, AT5G24070, RPT2b, iqd21, NIC2, AT5G57391, AT5G13470, AT4G14330,
AT5G38300, AT2G48020, AT2G35387, SNX2a, AT2G34300, GH9B18, AT1G24130, AT3G10330, AT1G37036, SBT1.3, RLK, LSH4, RUP1, AT3G20978, AT4G30097, AT5G09430, AT3G29037, CCD7, GT18, ORP1A, RABA5E, AT4G10530, IPT6, AT4G33640, AT5G06540,
TCP1, AT2G21830, KNAT3, ATPD, ASPG1, AT3G60060, DHS1, AT1G55450, AT1G23100, BHLH100, AT3G26130, SOL1, AT1G29720, CLPS5, XBAT35, TET2, CHX24, AT5G64430, RIBA2, AT2G37530, POK2, SAUR9, AT5G57345, AT2G36632, AT3G46430,
UBQ7, AT1G56300, AT1G09750, MYB5, AT1G49580, AT2G02835, SRS6, NAC2, AT5G01250, AT2G21130, DAW1, SUN2, AT1G43502, AT1G67640, AT4G20325, HA2, AT5G42720, AT5G67000, AT1G74440, AT1G69080, BGLU29, AT2G33000, TLP7, AT2G16367, GATL2,
AT3G13500, AT5G51920, GAI, AT3G60245, AT5G13655, AT2G14220, XTH4, AKRP, AT3G21790, NAC046, AT4G29780, AT3G10440, AT3G25670, AT1G45163, AT3G50685, NUDX26, AT1G29100, CSTF77, RIE1, TCP3, MAPKKK14, MTO3, AT3G25960, AT5G54630, PBL1,
AT3G04840, TRP1, OFP1, AT2G25120, AT2G46550, CDR1, AHG1, PGIP2, AT1G62970, WRKY10, AT1G07100, COR47, PPX1, AT4G12790, NAC073, AT5G16960, AT5G26730, AT5G49138, AT5G35660, BGLU9, AT3G15395, AT4G15270, DAU1, AT5G02160, iqd8,
AT1G54450, ARF17, AT2G33550, AT1G53420, AT4G13100, MSL4, AT4G16040, HON4, AT2G45870, AT1G12180, AT2G04280, HSP17.4, AT2G09187, AT3G58860, OEP37, FH8, AT2G21920, SKS6, AT5G54210, GATL5, AT5G15750, AT4G12290, STO, SEC15A, Plsp2A,
GATL3, CSLA02, AT5G67640, MCM4, AT5G19570, AT5G06700, ASPGB1, AT1G55680, AT5G06670, AT4G09340, AT1G76670, AT5G38710, AT3G30582, AT5G24316, HCA2, AT4G24170, AT2G11180, AT5G04680, AT5G48560, AGF2, AT3G09915, GSTU6, AT1G61660, AT1G78410, AT4G10720,
WRKY28, AT2G28085, AT1G35200, CLE5, AT5G47030, NF-YC7, AT1G42655, MEE23, AT1G06148, RGF6, AT1G27990, ATCHX13, BETA-TIP, BRI1, IAA30, AT5G50350, AT5G35960, AT5G17700, CYP78A10, AT5G37310, AT3G52220, AT3G57540, RR1, AT1G28685, AT1G33785,
IQD3, AT3G24240, SFC, AT2G26240, AT4G38260, AT1G63830, AT2G44630, AT3G12760, PERK13, AT3G56740, BKI1, AT1G05020, AT5G53750, CYP71B5, MEE50, AT3G52680, AGO10, AT5G56850, ChiC, AT1G63420, AT5G14495, AT3G06440, ftsh3, TBL41, AT3G05100,
AT1G62301, AT2G20784, AT4G31030, AT2G36030, KAT3, AN, ABCG5, PAB8, AT1G16350, MEE59, AT1G65710, AT3G52440, CYP705A23, CYP76C1, RD21A, AT2G36571, AT3G47800, AT1G09740, AT-HF, TCP17, AT3G60965, AT1G36420, AT1G12570, PPa4, AT3G21215,
JAR1, AT5G41540, sks4, GA1, AGP31, AT1G07190, AT4G02420, AT3G20650, AT4G24805, AT1G47440, RAS1, AT4G24610, AT3G22560, FLA7, TLP-3, RLP11, PERK14, XT2, APO3, AT2G26390, AT1G68585, AT2G25520, UGT74F2, AT1G66220, AT4G34500,
AT4G31470, AT5G47420, AT5G59450, AT5G65860, LUG, CYCP1;1, AT4G21902, AT1G32975, PP2-B15, MYB122, AT1G34320, BAM1, AT1G75800, AT4G22360, AT5G44570, AT5G20560, P58IPK, AT2G04680, MSRB7, PIP5K6, PUP6, AT5G27095, AT1G33265, NPX1, NSH3,
sks12, AT5G57340, CPK4, AT3G53370, XRN3, GATA9, AT1G36150, ERD2, AT2G43150, TEL2, AT5G17830, ACS5, MTHFR2, SIK1, FIP1, AT5G58000, AT5G58090, AT1G55365, CCP2, AT1G52870, AT1G61415, AT2G35840, AT3G48460, AT3G15470, AT5G40316,
AOX2, AT1G44920, AT3G06240, AT1G04480, AT2G31940, AT5G44220, AT1G31990, AT3G16800, EMB2771, ATTPS6, AT5G09975, AT1G61080, CYP86A2, CAX7, PRP1, AT5G01110, PAO3, ARSK1, AT3G13845, TRS120, AT1G48650, BCB, AT5G42405, AT1G80610, GPAT6,
CAO, AT1G33020, AT4G19045, AT5G03420, AT1G16810, AT4G09560, TPPI, AT2G05812, AT3G60897, H2AXA, WRKY11, SAM-2, AT5G32450, AT3G10080, AT5G02460, PME3, AGL19, PS1, AT1G29730, PYL7, TCP14, AT2G31560, AT1G24610, AT4G00530, AT5G61560,
AT1G35400, AT3G61920, SAPX, PRA1.B4, AT3G09060, AT2G12646, AT4G26830, TOE3, AT5G35570, AT1G45010, AT4G12520, AT2G02750, AT1G25530, NKS1, AT4G31441, AT4G06700, AT3G01850, AT5G61880, OEP16-1, SPL12, BBX12, AT4G17718, AT4G36510, AT4G11911, AT4G16024,
AT5G02650, AT3G19910, POM1, HYR1, AT1G55040, AT3G22421, AT3G58630, SEN1, AT4G17453, AT5G41900, AT5G45000, AT1G11265, ARF6, AT3G42922, ATCSLA09, SDG38, TH8, PLP3a, CHX6A, AT5G55570, AT4G33660, FLA13, AT3G61290, AT5G08010, RBP31,
BTI3, AT5G39090, AT3G29410, PIF4, AT1G23300, AAO2, AGF1, ZFP8, AT1G71780, AT1G29240, AT1G26450, RAP2.10, GLOX1, AT4G38401, AT2G32380, AT3G60810, AT5G61412, AT1G14390, AT3G21290, AT5G12410, AT5G24820, AT3G04900, EXO70H7, TPX2, AT1G55360,
AT5G35760, UGP1, SPDS3, AT1G53210, CEJ1, PHYA, SQE3, YAB3, AT1G21350, NIP6;1, ERF11, AT5G44575, AT3G09080, SUS3, AT5G57710, GolS1, VIIIB, MSBP1, AT1G29020, AT4G15120, ACL, ECP63, AT5G57100, AT3G60730, TOC64-V,
BGLU16, AT4G03600, AT1G59970, AT5G42250, AT5G61570, KPHMT1, AT3G29776, AT4G20840, FLA2, BAM5, AT1G07870, HCF243, AT5G55070, TPR3, AT4G29000, SBTI1.1, ABCG19, emb2742, SKIP2, AT3G48390, NP3, AT4G11270, SDH7, AT1G50780, AT3G28321,
AT3G15680, AT1G69526, AT1G11770, AT5G62210, IAA6, AT1G14680, AT1G49650, AT2G42220, AT4G37420, AT1G64710, QUA1, AT1G09390, TRM22, TBL5, AT1G50732, AT3G59940, AT3G42150, PERK12, AT1G54740, AT5G64480, CESA2, COB, AT1G04684, IDL5, ABCG34,
AT4G35820, IPP2, RUP2, HAI2, AT5G15940, AT1G30800, AT5G55507, MYB45, AT1G51440, LYM1, AT1G15830, AT5G03030, AT3G52470, CXE16, AT2G22890, AT1G06640, MSS1, CSLE1, AT2G43800, AT5G35830, AT2G23120, AT4G26540, AT4G00525, RR10, AT1G54680,
WAKL3, LAC10, NTRC, PLA-I{beta]2, AT5G58680, RBP45B, AT1G02405, AT3G29300, DWF4, AT2G47844, AT3G10439, AT5G50360, CYP86A1, GER2, AT5G41190, AT2G46520, MES7, HVA22E, AT5G35870, LOG6, AT2G18245, AT3G54580, AT3G02900, SWEETIE, AT1G64650,
MYC2, AT1G21530, AGL98, CER3, NRS/ER, REN1, AT3G24480, AT2G27310, AT1G72290, AT2G45670, AT3G51930, IDD2, FDH, AT3G28330, CP1, AT1G80130, AT2G32580, AT4G30780, CDC48C, AT3G47160, SERAT2;1, AT4G29360, UCC3, AT4G29020, ATS3,
AT3G52630, SYP61, AT3G54000, AT3G06770, CRF8, AT4G22490, AT1G28390, SCL3, AT1G01471, AT4G22620, CEL3, ROPGEF11, AT4G16770, AT5G52880, AT4G10650, AT3G28193, ABCB17, bZIP7, AT2G20740, AT2G36695, AT2G19630, CUC2, ATA1, CKS, AT3G52561,
AT3G44950, AT3G16510, LSH10, HAT1, GSTU5, LSH2, AT1G34044, PRMT11, RCAR1, AT1G36360, AT4G17587, AT5G01280, Cpn60beta3, XRN4, AT1G74510, CYP71B31, PUB26, AT5G11230, TIM44-1, LBD29, AT5G01200, GATA11, AT5G22310, AP4.3A, GRP7,
APTX, AT3G18282, iqd15, AT3G53840, MYB102, AT3G55430, CYP78A5, AT3G23750, AT1G29270, SHN3, AT5G43450, AT1G61620, AT1G16790, AT1G30720, EPF2, AT2G40233, BPM1, AT4G18425, SRF6, AT5G62290, DPA4, MSL3, AT4G22290, AT3G21320, SLP1,
SUS1, RLM3, NUDT6, ARF10, PDC3, ATBET12, AT3G04490, AT5G51150, AT1G70380, DRP5A, AT2G39020, BGLU6, AT1G35830, AT3G55690, AT4G01400, NAT8, CYP94B1, AT2G16940, AT2G19806, AT3G15534, AT4G35240, LBD18, PTL, AT3G25700, GRF5,
AT5G50860, AT4G23520, EXPB1, AT1G44542, AT5G19640, NOI, AT3G56770, AT4G25890, AT3G07870, AT3G42710, AT5G60615, AT5G11850, RHS12, RPSAb, AT2G22660, AT3G02060, AT1G08900, AT3G51190, KIN11, MPK20, AT1G21475, XTH8, IDH-IV, GORK, AT3G06130,
AT3G23370, SPL8, RWA2, HAM1, GH9B8, AT5G57310, AT5G53270, AT2G18570, AT5G37550, SWEET9, HKL3, AT1G20770, IRX9, SRS7, AT3G28310, TCP9, AT3G01820, AT5G18850, AT3G61200, ASA2, ATMDAR2, ERF3, AT5G38600, GXM2, GATA6,
AT1G08870, QWRF2, AT4G27790, AT1G22720, AT1G62450, AT3G46730, AT5G15581, AT5G02970, AT1G36395, NAGS1, 4CL8, AT2G40250, AT3G33058, AME3, AT5G49600, AT4G08580, AT1G11360, AT1G24577, AT5G45275, AT1G74910, GRP4, AT4G29030, AT3G49630, AGD1, AT4G11950,
TBL43, LGT9, Hop1, AT3G59052, AT3G19274, AT5G55210, AT3G57780, AT5G61200, AT3G01570, AT1G21680, GTR1, AT1G12810, AT5G28300, AT5G47860, AT5G10410, AT5G19485, AT5G02950, AT5G57123, AT5G61350, AT2G32350, AT3G13229, AT4G21060, PME38, AT3G44610, TAR2,
AT3G61900, AT3G30737, AT3G02930, AT2G05580, AT3G48195, AT1G70630, AT5G06330, AT5G66053, AT1G29041, AT5G59840, AT4G05500, EXPB3, AT2G22180, FRO1, TFIIB, G6PD2, AT5G42840, CNI1, KTI1, AT2G13180, AT5G23360, CRCK2, ATHB13, AT3G09310, AT3G03280,
AT5G39380, AT1G49490, AT4G38900, AT1G72500, SBP3, AT1G12380, AT5G24735, MYB100, IDD12, ABCF2, AT3G17580, AT2G33300, FRS4, AT5G38393, AT1G75710, RLK902, AT1G35435, AT5G55180, AT1G42480, AT1G55690, AT5G62280, AARE, AT5G05550, AT1G76940, EDA6,
AT2G47970, PEX3-1, RRP41, AT2G37435, AT2G38870, AT1G33260, AT5G48730, AT3G51370, AT2G03360, AT1G05562, BEE1, AT3G61300, EDA5, PGSIP4, ZF14, PIP1;4, AT3G57640, AT5G01849, OEP7, AT3G24760, AT2G25430, AT1G78720, AtRZ-1c, TBL28, PLP8,
UGD3, IAR4, AT2G39975, AT4G12005, AT5G09760, AT1G07270, AT1G29160, emb2458, AT3G52030, CAK4, AT5G38310, AT5G41140, AT1G29790, CIPK5, AT5G48460, AT2G24255, PLDBETA1, AT1G44890, AT1G56080, AT4G38552, AT3G24840, AT3G08680, AT5G54165, AT3G22410, AT1G73860,
ADF5, PRF5, AT5G44350, AT1G61760, GIK, AT4G39952, AT2G45040, AGP41, JAG, AT2G03250, AT3G14890, AT3G19320, AT3G11320, ACS9, NRPD7, AT2G16760, AT5G59360, AT2G26455, AT1G15825, AT4G03745, AT1G61850, CYP71B21, EMB2766, AST91, AT1G78850,
AT1G19110, AT4G18530, AT5G05050, DES1, AT1G23830, AT3G24070, AT5G11600, GIS2, AT5G04420, AT1G64530, RPL3P, AT4G16550, AT5G47700, AT1G73750, AT2G41890, PRP4, EMB2271, RPL, MYB26, AT4G00890, THFS, AT3G14240, AT5G60840, AT5G40790, HSL1,
ERF53, CIPK1, AT5G40540, AT3G22920, BEL10, FD3, AT3G25060, AT3G14870, RHL1, AT1G11608, FLA1, CML41, BIP1, CESA1, RBP47C', MAP65-8, AT5G58570, SYTB, AT1G23610, UDG4, AT4G09649, AT2G37980, LARP6b, AT1G17620, AT4G20210,
AT1G77880, RP1, AT5G40810, EMB3135, SIP3, AT3G07120, AT1G77855, IQD18, AT5G19440, AT3G25805, AT1G48590, BSK9, BBX30, IQD19, AT5G55100, TUB1, ARR11, CSLG3, GDU6, CYP707A2, AT2G36720, AT3G10430, AT5G49920, CYP707A1, AT2G36815,
LEA4-5, LAC1, AT5G36210, AT1G60750, GAE6, AT5G12000, SVR7, PGA4, AT5G06440, MRL7, AT3G07340, MES5, AT3G44140, AT3G15520, NIC3, TPI, AGP4, AT4G27435, PHOS34, NRT1.6, AT3G12000, AT4G33970, ANNAT3, AT3G41761, AT4G21437,
AT5G15870, AT3G31425, AT3G05450, AT2G28680, ACBP3, AT5G58390, AT3G01490, AT4G32375, AT2G36220, KCO5, AT3G11591, SUVR4, SQE6, AT1G63040, ANL2, P1R3, AT5G49110, AMR1, AT1G26650, AT3G23740, CLC-A, AT1G45760, AT3G09140, MAPKKK17, AT3G62725,
AT3G48510, AT2G35540, AT5G35935, UGT78D1, AT5G48480, AT3G48450, AT1G19000, AT5G26848, AT1G76610, UMAMIT7, BHLH32, AT1G05170, NRT1.7, AT4G32780, AT59, AT5G42050, CPL3, AT4G03010, EXPA12, RAP2.6, AT1G12050, AT4G17610, AT5G43150, AT3G25210, AT2G30230,
AT3G59290, AT5G02450, HIPP27, AT1G08165, AT4G22505, AT1G57650, AT5G11720, SRF5, AT3G22800, AT3G17720, PGPS2, AT2G18190, AT5G43690, AT4G21926, AT3G15240, VHA-A, GLP10, BON2, AT1G25400, CDT1A, AT4G06744, AT1G27210, AT5G40450, AT2G37660, XIB,
FCLY, GGT2, AT5G40605, AT1G62330, AT1G28630, AT5G39370, AT3G57470, AT5G03660, PER64, AT1G71690, MCM8, AT4G36970, CPK5, PUM20, MGT4, PMH2, SIEL, WIP4, OBP3, AT3G50790, FMO GS-OX4, AT4G39810, AT2G40116, CHX16, AT1G57550,
ILA, AT1G49032
